Organism: Mus musculus
Source: Gene Ontology annotations
Aspect: molecular function
Evidence codes: IDA direct assay; IMP mutant phenotype

Genes annotated directly (2):
- Trpm3: enables, IMP PMID:21555074
- Trpv1: enables, IDA (occurs in dorsal root ganglion) PMID:18455988; IMP (occurs in sensory neuron of dorsal root ganglion) PMID:22634729

Further genes annotated to more specific terms (2):
Kcnk4, Trpa1

GO term: temperature-gated ion channel activity
Enables the transmembrane transfer of an ion by a channel that opens in response to a temperature stimulus (e.g. exposure to a temperature range different than the optimal temperature for that organism).
Identifier: GO:0097603
Synonyms: temperature gated ion channel activity; temperature-activated ion channel activity; temperature-dependent ion channel activity
Parent terms: is a monoatomic ion channel activity; is a gated channel activity
Child terms with annotated genes: temperature-gated cation channel activity (2)
